# DMRT3 (doublesex and mab-3 related transcription factor 3)

Organism: Homo sapiens
Source: ChEA3 tissue library, other lower GI
Content: genes co-expressed with the factor in samples of this tissue

Co-expressed genes (300):
KRT6C PTBP1P GALNTL5 FAM170B AC079305.5 DNAJA1P1 OR10Q2P RP11-307L3.2 DEFB105A RP11-605F14.2 NPM1P52 CCND2P1 RP11-356I18.1 RP4-738P11.3 RP11-54F2.1 RP1-144F13.4 VWC2L LMO1 HNRNPA3P2 CTD-2553L13.7 RP11-270B14.1 GOLGA8G KCNA5 RPL7P54 RP11-864J10.2
APOOP5 RP11-730G20.2 RP11-151H2.3 SOCS5P2 RP11-323I15.2 ZFAND6P1 LRFN2 CHCHD2P8 TEX38 RP11-553E24.1 DUSP8P2 RP11-235D19.4 PSMC1P4 RP11-435I10.3 C10orf71 RPS2P28 HSPA8P11 C4orf50 CTD-2102P23.1 RHOQP3 HAUS6P1 ENO1P4 CTD-3145H4.1 HIPK4 AC017079.4
ALLC DMRTC1 LL0XNC01-240C2.1 ARGFXP2 GNRH2 QRFP GDPD4 RPSAP49 RP11-22C11.1 RPL21P112 OFD1P17 GABBR2 VMO1 RP11-2G17.1 USP50 HNRNPA1P27 RP11-690D19.1 TPT1P4 RP5-1118D24.2 RP11-526D8.7 RPL5P1 TRIM67 SNX19P2 ATF4P3 RP11-524O24.2
AC006026.1 DMRTC1B BHLHE22 RP11-709P2.1 RPL12P2 ENSAP2 RPL32P31 EEF1GP8 ST8SIA2 FCRLB RP11-54D18.2 RP11-534L20.4 AC022182.2 CFC1B RP11-288G3.3 MESP2 EIF3FP1 AC009065.1 UBE2SP1 Z83313.1 CTD-2349P21.1 RP11-4M23.4 KLF2P1 RP11-553N16.1 HMGCLL1
RPL9P25 CCM2 GOLGA6L17P RP11-434D2.9 DLGAP3 RAD54L TOB2P1 PDZD9 ANKRD20A18P CYP2T1P RPL18AP15 LARP4P RP11-736N17.11 OPRL1 MPZ RP11-302I18.1 NAIF1 KCNJ1 AC138517.6 RBAK-RBAKDN RP11-822E23.6 RP11-389O22.5 GALNT17 RP11-744D14.1 RP13-672B3.2
HOXA10-HOXA9 BUB1B-PAK6 MPP2 RPL3P8 RPLP1P11 RP4-631H13.5 RP11-481K16.2 CTC-232H10.1 SLC16A8 FZD10 ENO3 POTEE TNFSF12 RPL34P1 RP11-340I6.6 DCP1B ESPNL GPR143 ABC13-47488600E17.1 HHATL MAP2K5 PRRT1 CD300C EGFLAM AOC2
PPEF1 CLEC18C HRC BEND5 TMEM151B RP11-114H24.4 MCM10 LRTM3 SHC2 PAF1 RHBDL3 ALG1L9P ARHGAP6 FAM229A RP11-768G7.1 TMEM121 RPL6P7 CPA4 BTN2A2 B3GNT9 RPS6P25 RPL7P47 KLK2 RPS2P6 HSPA1L
ZIC2 ZIC4 TECTA KRT17 HORMAD1 RPS20P1 NLGN3 CILP2 EDARADD ADAM11 SEMA5B RPS3AP24 CCDC74B LZTS1 ZIC1 HYI SARS2 DGCR6 UCHL1 NPFF PDZD4 CXCR5 AC016549.1 C13orf42 BMERB1
HSBP1L1 LRRC4B ANKRD53 RP11-209A2.1 RP4-803A2.1 LINGO1 RPS20P14 B3GALT6 ANO2 CCNJL GABRA3 RP11-29H23.5 ABCA17P POMGNT2 CDKN2A ETNPPL ZNF385A GPR162 RP11-346C16.4 COL1A1 RPL5P8 CPSF4 SBK2 EYA4 RPL10P15
KCNV2 HSPE1P3 RPS3AP22 POMZP3 RPL37AP1 AGER MGAT5B HSP90AA6P RPS18P9 ZIC5 GPR78 RP11-12J10.3 RP11-26H16.1 HNRNPMP1 KAT14 RP5-1158E12.2 BATF ZNF517 SIX1 FOXD2 MOG RP11-193E15.4 GAL3ST3 RP11-547M24.1 RPS2P24
KCNA7 RP11-61N20.3 SOX8 SH3GL1P3 NRIP3 CNIH2 CPB1 DLL3 GAPDHP23 CLDN16 TIMM21 PHLDB3 STOML1 CMTM3 ACTBP9 TUBAP2 SCGB1C2 RP3-477M7.5 RP11-554D14.3 HSP90AB2P UPK3B BCRP9 RTN4R RP11-321E2.8 RP11-366M4.19
TUBA3E RP11-419C19.1 AP000705.6 BBC3 XIRP1 OR2T2 KRTAP19-7 PRPF19P1 RARRES2P8 RP11-478L17.1 SSU72L1 PRAMEF27 PRAMEF5 RP4-775C13.3 USH2A CARS1P2 RP11-25D10.2 TRBV5-7 TMEM198 RP11-321E2.13 AC093698.4 ITPRIPL1 RPS10P3 SSU72L4 OR7E19P
